Organism: Canis lupus familiaris
Source: Gene Ontology annotations
Aspect: biological process
Evidence codes: IEA electronic annotation

Genes annotated directly: involved in, IEA (20):
A0A8I3NGE7, A0A8I3PI79, ADCY1, ADCY10, ADCY2, ADCY3, ADCY4, ADCY5, ADCY6, ADCY7, ADCY8, ADCY9, GUCY1A1, GUCY1A2, GUCY1B1, GUCY2C, GUCY2D, GUCY2F, NPR1, NPR2

Further genes annotated to more specific terms (4):
- NPPA (natriuretic peptide A)
- A0A8I3NAZ1
- NPPC (natriuretic peptide C)
- NPPB (natriuretic peptide B)

GO term: cyclic nucleotide biosynthetic process
The chemical reactions and pathways resulting in the formation of a cyclic nucleotide, a nucleotide in which the phosphate group is in diester linkage to two positions on the sugar residue.
Identifier: GO:0009190
Synonyms: cyclic nucleotide anabolism; cyclic nucleotide biosynthesis; cyclic nucleotide formation; cyclic nucleotide synthesis
Parent terms: is a nucleotide biosynthetic process; is a cyclic nucleotide metabolic process
Child terms with annotated genes: cAMP biosynthetic process (10); cGMP biosynthetic process (14)
